Organism: Homo sapiens
Source: RegNetwork

Targets (12):
- ADAP1 (ArfGAP with dual PH domains 1)
- AR (androgen receptor)
- CCNT1 (cyclin T1)
- CDK5 (cyclin dependent kinase 5)
- E2F1 (E2F transcription factor 1)
- ERBB2 (erb-b2 receptor tyrosine kinase 2)
- FAS (Fas cell surface death receptor)
- PCNA (proliferating cell nuclear antigen)
- PURB (purine rich element binding protein B)
- RB1 (RB transcriptional corepressor 1)
- SP1 (Sp1 transcription factor)
- YBX1 (Y-box binding protein 1)

Regulator: PURA (purine rich element binding protein A)
